Organism: Homo sapiens
Source: Enrichr library Orphanet Augmented 2021
Set type: genes associated with a disease
Resource: http://www.orphadata.org/

Genes (101):
- ABCA8 (ATP binding cassette subfamily A member 8)
- ABI2 (abl interactor 2)
- ADAMTS12 (ADAM metallopeptidase with thrombospondin type 1 motif 12)
- ADAMTS9 (ADAM metallopeptidase with thrombospondin type 1 motif 9)
- ADGRL2 (adhesion G protein-coupled receptor L2)
- ANGPTL2 (angiopoietin like 2)
- ANK2 (ankyrin 2)
- ARHGAP28 (Rho GTPase activating protein 28)
- BGN (biglycan)
- BNC2 (basonuclin zinc finger protein 2)
- CACNA2D1 (calcium voltage-gated channel auxiliary subunit alpha2delta 1)
- CCDC88A (coiled-coil and HOOK domain protein 88A)
- CDH11 (cadherin 11)
- CDH2 (cadherin 2)
- COL11A1 (collagen type XI alpha 1 chain)
- COL14A1 (collagen type XIV alpha 1 chain)
- COL1A2 (collagen type I alpha 2 chain)
- COL25A1 (collagen type XXV alpha 1 chain)
- COL4A1 (collagen type IV alpha 1 chain)
- COL5A2 (collagen type V alpha 2 chain)
- CPLANE1 (ciliogenesis and planar polarity effector complex subunit 1)
- CRMP1 (collapsin response mediator protein 1)
- CSMD2 (CUB and Sushi multiple domains 2)
- DDR2 (discoidin domain receptor tyrosine kinase 2)
- DENND5B (DENN domain containing 5B)
- DGKI (diacylglycerol kinase iota)
- DIXDC1 (DIX domain containing 1)
- DLC1 (DLC1 Rho GTPase activating protein)
- DMD (dystrophin)
- DOCK7 (dedicator of cytokinesis 7)
- DST (dystonin)
- DZIP1 (DAZ interacting zinc finger protein 1)
- EDIL3 (EGF like and discoidin domains 3)
- EHBP1 (EH domain binding protein 1)
- FAM13C (family with sequence similarity 13 member C)
- FARP1 (FERM, ARH/RhoGEF and pleckstrin domain protein 1)
- FAT3 (FAT atypical cadherin 3)
- FAT4 (FAT atypical cadherin 4)
- FBLN1 (fibulin 1)
- FBN1 (fibrillin 1)
- FBXL7 (F-box and leucine rich repeat protein 7)
- FER (FER tyrosine kinase)
- FERMT2 (FERM domain containing kindlin 2)
- FGF2 (fibroblast growth factor 2)
- FLRT2 (fibronectin leucine rich transmembrane protein 2)
- GJA1 (gap junction protein alpha 1)
- GRIA3 (glutamate ionotropic receptor AMPA type subunit 3)
- GUCY1A2 (guanylate cyclase 1 soluble subunit alpha 2)
- HECW2 (HECT, C2 and WW domain containing E3 ubiquitin protein ligase 2)
- ITSN1 (intersectin 1)
- KCNT2 (potassium sodium-activated channel subfamily T member 2)
- LAMA1 (laminin subunit alpha 1)
- LAMA4 (laminin subunit alpha 4)
- LDB2 (LIM domain binding 2)
- LIFR (LIF receptor subunit alpha)
- LRCH2 (leucine rich repeats and calponin homology domain containing 2)
- LSAMP (limbic system associated membrane protein)
- MAGI2 (membrane associated guanylate kinase, WW and PDZ domain containing 2)
- MAP1B (microtubule associated protein 1B)
- MASP1 (MBL associated serine protease 1)
- MCAM (melanoma cell adhesion molecule)
- MPDZ (multiple PDZ domain crumbs cell polarity complex component)
- MYH10 (myosin heavy chain 10)
- NAV2 (neuron navigator 2)
- NREP (neuronal regeneration related protein)
- NTM (neurotrimin)
- PAPPA (pappalysin 1)
- PCDH17 (protocadherin 17)
- PCSK1 (proprotein convertase subtilisin/kexin type 1)
- PDE10A (phosphodiesterase 10A)
- PDE1A (phosphodiesterase 1A)
- PDE1C (phosphodiesterase 1C)
- PDE3A (phosphodiesterase 3A)
- PEAK1 (pseudopodium enriched atypical kinase 1)
- PIEZO2 (piezo type mechanosensitive ion channel component 2)
- PREX2 (phosphatidylinositol-3,4,5-trisphosphate dependent Rac exchange factor 2)
- PTPRD (protein tyrosine phosphatase receptor type D)
- PTPRG (protein tyrosine phosphatase receptor type G)
- RBMS3 (RNA binding motif single stranded interacting protein 3)
- RELN (reelin)
- ROBO1 (roundabout guidance receptor 1)
- ROBO2 (roundabout guidance receptor 2)
- RUNX1T1 (RUNX1 partner transcriptional co-repressor 1)
- SCHIP1 (schwannomin interacting protein 1)
- SEMA6D (semaphorin 6D)
- SORBS2 (sorbin and SH3 domain containing 2)
- SOX5 (SRY-box transcription factor 5)
- SPTBN1 (spectrin beta, non-erythrocytic 1)
- SULF1 (sulfatase 1)
- TFPI (tissue factor pathway inhibitor)
- THSD7A (thrombospondin type 1 domain containing 7A)
- THY1 (Thy-1 cell surface antigen)
- TRO (trophinin)
- TRPM3 (transient receptor potential cation channel subfamily M member 3)
- TSPAN11 (tetraspanin 11)
- TTC28 (tetratricopeptide repeat domain 28)
- UGGT2 (UDP-glucose glycoprotein glucosyltransferase 2)
- ZFHX4 (zinc finger homeobox 4)
- ZNF334 (zinc finger protein 334)
- ZNF423 (zinc finger protein 423)
- ZNF521 (zinc finger protein 521)

Gene list: Arthrogryposis-oculomotor limitation-electroretinal anomalies syndrome ORPHA:1154
